# Niemann-Pick disease type A

Organism: Homo sapiens
Source: Rat Genome Database disease ontology annotations
Evidence codes: EXP inferred from experiment; IAGP association of genotype and phenotype; ISO sequence orthology

A Niemann-Pick disease characterized by onset in infancy and involvement of neurological tissues that has material basis in an autosomal recessive mutation of the SMPD1 gene on chromosome 11p15.4.

Genes annotated directly (4):
- SMPD1 (sphingomyelin phosphodiesterase 1): EXP from CTD; IAGP from ClinVar; IAGP from OMIM; 49 more
- ITPR1 (inositol 1,4,5-trisphosphate receptor type 1): disease progression, ISO PMID:16277603
- LOC130005193: IAGP from ClinVar PMID:25741868
- NPC1 (NPC intracellular cholesterol transporter 1): IAGP from ClinVar PMID:25741868

Identifier: DOID:0070111
Synonyms: acid sphingomyelinase deficiency, neurovisceral type; classical Niemann Pick disease; neuronal cholesterol lipidoses; neuronal cholesterol lipidosis; Niemann Pick's disease type A; Niemann Pick disease, acute neuronopathic form
Parent terms: is a Niemann-Pick disease
Child terms with annotated genes: Niemann-Pick Disease, Intermediate, Protracted Neurovisceral (1)
